Organism: Mus musculus
Source: Mouse Genome Informatics, Mammalian Phenotype annotations of single-gene genotypes

Genes whose perturbation gives this phenotype (1):
- Rbm44 (RNA binding motif protein 44): Rbm44<tm1.1Zuk>/Rbm44<tm1.1Zuk> PMID:21364893; Rbm44<tm1.1Zuk>/Rbm44<+> PMID:21364893

Phenotype: enhanced male fertility
increased physiological ability of a male organism to produce live offspring
Identifier: MP:0031425
Synonyms: increased male fertility
Parent terms: is a enhanced fertility
